Organism: Homo sapiens
Source: Gene Ontology annotations
Aspect: biological process
Evidence codes: IBA biological aspect of ancestor; IEA electronic annotation; IMP mutant phenotype; ISS sequence or structural similarity

Genes annotated directly (3):
- DSCAM (DS cell adhesion molecule): involved in, ISS
- SDK2 (sidekick cell adhesion molecule 2): involved in, ISS; IEA
- PROM1 (prominin 1): involved in, IMP PMID:18654668; ISS; IBA

Further genes annotated to more specific terms (10):
BBS4, CRB2, NRL, RORB, RP1, SAMD11, SAMD7, SOX8, SOX9, THY1

GO term: camera-type eye photoreceptor cell differentiation
The process in which a relatively unspecialized cell acquires the specialized features of a photoreceptor cell in a camera-type eye.
Identifier: GO:0060219
Parent terms: is a eye photoreceptor cell differentiation; part of neural retina development; part of retina morphogenesis in camera-type eye
Child terms with annotated genes: retinal cone cell differentiation (4); retinal rod cell differentiation (8)
